GO term: zinc ion import into endoplasmic reticulum
Species: Candida dubliniensis CD36
Database: Gene Ontology annotations
Description: The directed import of zinc(2+) from the cytosol, across the endoplasmic reticulum membrane, into the endoplasmic reticulum.
Identifier: GO:0140209
Synonyms: zinc ion import across endoplasmic reticulum; zinc ion import into ER; zinc(2+) import across endoplasmic reticulum; zinc(2+) import into endoplasmic reticulum
Parent terms: is a cytosol to endoplasmic reticulum transport; is a zinc ion import into organelle
Aspect: biological process
Evidence codes: IEA electronic annotation

Genes annotated directly (1):
- CD36_16990 (Zn(2+) transporter): acts upstream of or within, IEA
